Organism: Mus musculus
Source: MSigDB 2026.2.Mm, Mammalian Phenotype Ontology

Members (16):
- Msx1 (msh homeobox 1)
- Ror2 (receptor tyrosine kinase-like orphan receptor 2)
- Muc5b (mucin 5, subtype B, tracheobronchial)
- Ids (iduronate 2-sulfatase)
- Sall4 (spalt like transcription factor 4)
- Mecom (MDS1 and EVI1 complex locus)
- Gsc (goosecoid homeobox)
- Enpp1 (ectonucleotide pyrophosphatase/phosphodiesterase 1)
- Isl1 (ISL1 transcription factor, LIM/homeodomain)
- Tgif1 (TGFB-induced factor homeobox 1)
- Fbxo11 (F-box protein 11)
- Gas1 (growth arrest specific 1)
- Hoxa2 (homeobox A2)
- Eya1 (EYA transcriptional coactivator and phosphatase 1)
- Dlx5 (distal-less homeobox 5)
- Eya4 (EYA transcriptional coactivator and phosphatase 4)

Gene set: MP_ABNORMAL_TYMPANIC_CAVITY_MORPHOLOGY
any structural anomaly of the small, air-filled, mucosa-lined cavity that is located in the petrous portion of the temporal bone and houses the auditory ossicles and intratympanic muscles (tensor tympani and stapedius) as well as the chorda tympani and the tympanic plexus of nerves; it is split into two parts: the tympanic cavity proper (the space directly internal to the tympanic membrane) and the epitympanic recess or attic (the space superior to the tympanic membrane)
Exact source: MP:0030154
